Organism: Homo sapiens
Source: miEAA, GO Annotations indirect mature

microRNAs (12):
hsa-miR-548az-3p hsa-miR-548a-3p hsa-miR-6844 hsa-miR-7-5p hsa-miR-193b-3p hsa-miR-5582-3p hsa-miR-548e-3p hsa-miR-548ar-3p hsa-miR-155-5p hsa-miR-548f-3p hsa-miR-124-3p hsa-miR-551b-5p

microRNA set: phytol metabolic process (GO:0033306)
